Gene list: androgen
Organism: Homo sapiens
Source: Harmonizome dataset Phosphosite Textmining Biological Term Annotations
Set type: biological term
Association: protein-biological term associations by occurrence of biological term in abstracts of publications describing phosphosite on protein
Measurement: association by text-mining

Genes (47):
- H3-3A (H3.3 histone A)
- MAPK3 (mitogen-activated protein kinase 3)
- BAD (BCL2 associated agonist of cell death)
- PRKD1 (protein kinase D1)
- TNK2 (tyrosine kinase non receptor 2)
- MYC (MYC proto-oncogene, bHLH transcription factor)
- SRC (SRC proto-oncogene, non-receptor tyrosine kinase)
- CTBP2 (C-terminal binding protein 2)
- PFKFB2 (6-phosphofructo-2-kinase/fructose-2,6-biphosphatase 2)
- CDK11B (cyclin dependent kinase 11B)
- H3C1 (H3 clustered histone 1)
- GSK3B (glycogen synthase kinase 3 beta)
- CREB1 (cAMP responsive element binding protein 1)
- STAT3 (signal transducer and activator of transcription 3)
- MDM2 (MDM2 proto-oncogene)
- AR (androgen receptor)
- PXN (paxillin)
- RPS6KB1 (ribosomal protein S6 kinase B1)
- MAK (male germ cell associated kinase)
- NDRG1 (N-myc downstream regulated 1)
- RPS6 (ribosomal protein S6)
- PIM1 (Pim-1 proto-oncogene, serine/threonine kinase)
- CDKN1B (cyclin dependent kinase inhibitor 1B)
- AKT1 (AKT serine/threonine kinase 1)
- GSK3A (glycogen synthase kinase 3 alpha)
- NCOR1 (nuclear receptor corepressor 1)
- POLR2A (RNA polymerase II subunit A)
- NCOA3 (nuclear receptor coactivator 3)
- TGFB1I1 (transforming growth factor beta 1 induced transcript 1)
- HSPB1 (heat shock protein family B (small) member 1)
- TP53 (tumor protein p53)
- AKT1S1 (AKT1 substrate 1)
- EZR (ezrin)
- STK4 (serine/threonine kinase 4)
- MAPK1 (mitogen-activated protein kinase 1)
- PKN1 (protein kinase N1)
- ANXA1 (annexin A1)
- SHC1 (SHC adaptor protein 1)
- DCTN1 (dynactin subunit 1)
- NCOA1 (nuclear receptor coactivator 1)
- CTBP1 (C-terminal binding protein 1)
- PFN1 (profilin 1)
- WWOX (WW domain containing oxidoreductase)
- BIRC5 (baculoviral IAP repeat containing 5)
- MAPK14 (mitogen-activated protein kinase 14)
- RB1 (RB transcriptional corepressor 1)
- MAGEA11 (MAGE family member A11)
